Compound: PD224564
Species: Homo sapiens
Database: Probes & Drugs

Targets (5):
- IMPA1 (inositol monophosphatase 1): biochemical pActivity 4.9
- NPSR1 (neuropeptide S receptor 1): biochemical pActivity 5.0
- PSMB8 (proteasome 20S subunit beta 8): covalent; biochemical pActivity 4.03
- RORC (RAR related orphan receptor C): biochemical pActivity 4.68
- RXFP1 (relaxin family peptide receptor 1): biochemical pActivity 4.5
